Gene list: sodium ion export (GO:0071436)
Species: Caenorhabditis elegans
Database: WormEnrichr library Coexpression Predicted GO Biological Process 2018
Set type: genes predicted for the term from their co-expression with genes already linked to it

Genes (141):
bar-1, fshr-1, gon-1, strt-10, rack-1, hif-1, snf-3, alp-1, lfe-2, bcat-1, pod-2, nhx-8, aman-3, nkb-1, tdo-2, dlk-1, tbc-14, Y16B4A.2, pde-4, vglu-2, pept-1, Y70G10A.3, ctsa-2, sma-10, madf-9,
C18B2.5, unc-54, mbl-1, copb-1, adt-2, saeg-1, hda-4, mca-2, bas-1, nhl-1, pgp-3, tpi-1, gpd-2, zipt-2.1, pmt-1, glna-1, Y41D4A.4, pcp-1, pat-12, unc-52, mxl-3, elo-3, sec-23, smp-2, gcp-2.1,
vha-5, tpa-1, mans-2, Y92H12A.2, kcc-2, trak-1, dhcr-24, Y47G6A.5, daf-12, eat-17, egl-10, tax-6, catp-7, C14H10.3, gly-5, abt-2, csq-1, mlc-1, men-1, ZC434.9, kcc-1, haf-4, lev-11, B0303.11, ace-2,
inx-16, ctsa-3.1, ncr-1, sma-5, kin-2, unc-116, erm-1, plc-1, got-1.2, glo-4, pcp-3, haf-9, egl-8, vha-16, abt-4, gcy-28, C38H2.2, eps-8, cpna-1, par-1, gtl-1, tnt-2, kin-1, K02F3.2, tank-1,
rig-6, prdh-1, pept-3, wars-1, ceh-18, F56F10.1, nep-2, vha-6, deb-1, itr-1, nkb-3, C37C3.2, fbl-1, let-805, mlt-7, unc-15, gcy-12, unc-82, mrp-1, twk-34, pde-6, gpd-3, tub-2, tat-2, lin-14,
gon-2, vha-20, mca-3, mgl-2, Y32F6A.4, AC3.5, emb-9, ccch-1, act-5, gck-3, klf-1, eat-6, vab-19, R07E3.1, camt-1, unc-49
